Organism: Homo sapiens
Source: Enrichr library DepMap CRISPR GeneDependency CellLines 2023
Set type: genes whose CRISPR knockout reduces the fitness of a cancer cell line
Resource: https://depmap.org/

Genes (336):
CCND2, ZC3H13, RAB7A, METTL1, SCAF1, MRPL47, MRPL15, VAV3, RPP25L, C18ORF21, VEGFB, GOLGA6L6, CAPN5, NSMCE1, ARHGEF7, AK2, MRPL14, AGAP2, CASC3, PABIR1, VPS16, CST3, PKN3, PIK3CB, ZNF217,
PRDX2, H2BC26, INS, TADA3, CCNC, PNISR, SLC25A38, RRAGA, TIPARP, SPIC, UBA5, TM2D2, KATNB1, VEZT, HNRNPD, RPRD2, CUL2, NR2C2AP, OR7G2, VPS4B, HSPA14, ENTREP3, RAB6A, SNRPA, DDA1,
GPAT2, MACROH2A1, TIMM8A, GOLGA8M, HSD17B10, YIPF3, MED25, ZNF638, USP32, ORC3, PROCA1, PEAR1, MYO15A, WDR26, F3, CERS2, CD2BP2, COASY, SCGB1D1, MED19, ELOF1, OST4, ZNRD2, TRIR, PRDM10,
SDR9C7, SLC3A2, PDCD6IP, TNPO1, PTDSS1, PALB2, PRORP, NAA35, ZNF469, ARRDC2, MBTPS2, KRT33A, TAF13, ZMYND8, TSPYL5, ACACA, ZNFX1, FANCD2, SOCS3, WWTR1, NAA40, MZT2B, ENDOG, NCKAP1, ZNF593,
TFAP2A, EGFR, MVB12A, HCFC1R1, B3GNT9, MRPL23, RBSN, MED23, HAPSTR1, YAP1, ULBP2, CYB5B, STAG2, IER3, SPNS1, MEAF6, FBXO42, NDE1, UBE4B, SLC35B2, KRAS, NUTM2A, ZFP36L2, MYO7A, UFL1,
CENPP, SVBP, DNLZ, TFG, PTCD1, BRI3, CDK6, LGALS9, GPATCH1, FASN, FLRT1, MSL1, QRSL1, PGM3, MRPS18C, MED10, KDM8, CNOT9, SHC1, DPY19L2, ITCH, SOX10, NACA2, RCOR2, EFR3A,
MRPL54, TMEM41B, CTDNEP1, CBX1, SV2A, ENSA, HSPA13, RELA, RHBDF1, BAP1, GFM1, FAM50A, PYGM, NUP58, RBM10, BNC1, SCYL1, MAP4K2, WDR4, CDC42EP2, SOS1, VPS37C, STRIP1, PLEKHB1, VPS52,
GANAB, FAM53A, KIF18B, TUBB4B, DAXX, TSEN34, BCL9, DNAJC2, TAF1D, TM2D1, TRAF2, TPRKB, RAB34, ZZZ3, H2AC8, TENT4B, VTI1B, ZNHIT1, EIF3L, ENKD1, POLR1G, ADAT2, SLC2A1, ATXN10, MRPL11,
PDCD6, MAEA, PCNX3, CDC42SE1, CYFIP1, KIF22, COMMD8, VPS36, SCAND1, ENO1, UFM1, CPAMD8, CIAO2A, C3orf38, ZBTB7B, DNAJC21, MAPK14, UBE2H, PIK3CA, IDH3A, RNF115, EARS2, MED15, ANKFY1, DICER1,
MCMBP, GCN1, KRTAP5-3, OLFML3, ZNF687, OR6C6, TRUB2, C11orf68, MED24, MAP1LC3B, VPS4A, H3-3B, PRCC, VPS45, CARM1, SSR2, SYNCRIP, MRPL28, RNASEH2C, KIF14, UQCR11, MT1F, COIL, OR52E4, LSM12,
PKN2, TP63, PRKRIP1, LARS2, ALG8, TOX4, VPS29, INTS10, LRRC37A2, MPDU1, EDC4, CACNB3, WDR48, CACNA1G, KRTAP5-1, SREBF1, PMVK, DNAJB6, PLCB3, RNF168, TADA1, KMT2D, PLEKHM1, OR1E2, CEP55,
SYNPO2L, DPM3, GTF3C6, RASGRP2, TMX2, POGZ, TAF5L, CCDC6, AMY2A, TMEM167B, COX8A, COG6, NSRP1, STN1, UBE3D, MEX3A, CRK, BECN1, FOSL1, LST1, PC, CD276, ALX3, XRCC2, OR8A1,
RPRD1B, DRAP1, COG7, RRAGC, FAM171A2, EGR2, HSF1, TMSB10, SIGLEC11, DENND4B, MMP24, HEMK2, MRPL40, MRPS6, AKAP8L, RNASEH2A, TEAD3, PARS2, IST1, TMEM165, CNOT11, SCNM1, EGR4, LAMTOR4, STUB1,
TEN1, UBE2V1, TRMT61A, GRIN3A, GOLGA8R, EPC1, TBC1D28, OR4N2, BBLN, POT1, LLPH

Set: YD-38
